Set: regulation of mitotic cell cycle, embryonic (GO:0009794)
Species: Caenorhabditis elegans
Database: WormEnrichr library Coexpression Predicted GO Biological Process 2018
Set type: genes predicted for the term from their co-expression with genes already linked to it

Genes (71):
- scc-1 (Sister chromatid cohesion protein 1)
- wee-1.3 (Membrane-associated tyrosine- and threonine-specific cdc2-inhibitory kinase wee-1.3)
- lin-65 (ML domain-containing protein;RING-type domain-containing protein;uncharacterized protein)
- cdl-1 (Histone RNA hairpin-binding protein)
- zen-4 (Kinesin-like protein)
- hsr-9 (Protein hsr-9)
- kle-2 (Condensin-2 complex subunit kle-2)
- pri-1 (DNA primase small subunit)
- nop-1 (Pseudocleavage protein nop-1)
- hcp-4 (HoloCentric chromosome binding Protein)
- hcp-1 (HoloCentric chromosome binding Protein)
- hcp-6 (Condensin-2 complex subunit hcp-6)
- lag-1 (Suppressor of hairless protein homolog)
- ubr-5 (E3 ubiquitin-protein ligase UBR5)
- npp-21 (TPR_MLP1_2 domain-containing protein)
- plk-1 (Serine/threonine-protein kinase plk-1)
- ergo-1 (Piwi domain-containing protein;Piwi-like protein ergo-1)
- isw-1 (Chromatin-remodeling complex ATPase chain isw-1)
- capg-1 (Condensin complex subunit capg-1)
- rfc-3 (Replication factor C subunit 3)
- T07F8.4 (ELM2 domain-containing protein)
- lin-54 (CRC domain-containing protein;Protein lin-54)
- ifet-1 (Translational repressor ifet-1)
- mei-1 (Meiotic spindle formation protein mei-1)
- fzy-1 (WD repeat-containing protein fzy-1)
- efl-1 (E2F/DP family winged-helix DNA-binding domain-containing protein)
- tftc-3 (TPR_REGION domain-containing protein)
- rnr-1 (Ribonucleoside-diphosphate reductase large subunit)
- npp-11 (Nsp1_C domain-containing protein)
- tlk-1 (Protein kinase domain-containing protein;Serine/threonine-protein kinase tousled-like 1)
- tba-1 (Tubulin alpha chain)
- top-2 (DNA topoisomerase 2 top-2)
- nasp-2 (Tetratricopeptide SHNi-TPR domain-containing protein)
- pig-1 (Maternal embryonic leucine zipper kinase)
- pcn-1 (Proliferating cell nuclear antigen)
- pold-1 (DNA polymerase delta catalytic subunit)
- dscc-1 (Sister chromatid cohesion protein DCC1)
- lin-53 (putative histone-binding protein lin-53)
- ani-1 (Anillin-like protein 1)
- rga-3 (Rho-GAP domain-containing protein)
- cyb-1 (G2/mitotic-specific cyclin-B1)
- act-2 (Actin-2)
- spt-16 (FACT complex subunit spt-16)
- mcm-7 (DNA replication licensing factor MCM7)
- orc-1 (Origin recognition complex subunit 1)
- ccar-1 (DBC1/CARP1 catalytically inactive NUDIX hydrolase domain-containing protein;SAP domain-containing ribonucleoprotein)
- mcm-10 (Protein MCM10 homolog)
- smc-4 (Structural maintenance of chromosomes protein 4)
- wapl-1 (WAPL domain-containing protein;Wings apart-like protein homolog 1)
- npp-19 (Nucleoporin NUP35)
- athp-2 (Bromodomain adjacent to zinc finger domain protein 1A)
- icp-1 (Inner centromere protein ARK-binding domain-containing protein)
- orc-5 (Origin recognition complex subunit 5 C-terminal domain-containing protein)
- cyk-4 (Rac GTPase-activating protein 1)
- lin-35 (Retinoblastoma-like protein homolog lin-35)
- mcm-4 (DNA replication licensing factor mcm-4)
- T19H12.2 (Acidic leucine-rich nuclear phosphoprotein 32-related protein 2)
- pole-1 (DNA polymerase epsilon catalytic subunit)
- cdk-1 (Cyclin-dependent kinase 1)
- ctf-4 (WDHD1/CFT4 second beta-propeller domain-containing protein)
- klp-19 (Kinesin-like protein klp-19)
- mes-4 (Histone-lysine N-methyltransferase mes-4)
- lex-1 (Tat-binding homolog 7)
- tim-1 (Protein timeless homolog)
- smgl-2 (ATP-dependent RNA helicase DHX34)
- npp-8 (Nucleoporin Nup133/Nup155-like C-terminal domain-containing protein;Nucleoporin Nup133/Nup155-like N-terminal domain-containing protein;Nucleoporin_N domain-containing protein)
- spd-2 (Spindle-defective protein 2)
- npp-10 (Nuclear pore complex protein Nup98)
- tba-2 (Tubulin alpha-2 chain)
- dsh-2 (DiSHevelled related)
- ulp-2 (Ubiquitin-like protease 2;Ubiquitin-like protease family profile domain-containing protein)
